Relations of Homo sapiens BRD7 in curated interaction databases, through Pathway Commons

BRD7 interacts with ABAT (BIND) [PMID 15383276]; ABCD3 (BioGRID) [PMID 30940648]; ABCE1 (BioGRID) [PMID 30940648]; ABCF1 (BioGRID) [PMID 30940648]; ABCF2 (BioGRID) [PMID 30940648]; ACADM (BioGRID) [PMID 30940648]; ACOT9 (BioGRID) [PMID 30940648]; ACSL3 (BioGRID) [PMID 30940648]; ACSL4 (BioGRID) [PMID 30940648]; ACTA1 (BioGRID) [PMID 30940648]; ACTA2 (BioGRID) [PMID 30940648]; ACTB (BioGRID) [PMID 30940648]; ACTBL2 (BioGRID) [PMID 30940648]; ACTC1 (BioGRID) [PMID 24981860]; ACTL6A (BioGRID) [PMID 24981860, 30940648, 35831314]; ADPRH (BIND) [PMID 15383276]; ADSS2 (BIND) [PMID 15383276]; AFG2A (BioGRID) [PMID 30940648]; AFG2B (BioGRID) [PMID 30940648]; AFG3L2 (BioGRID) [PMID 30940648]; AGK (BioGRID) [PMID 30940648]; AGR2 (IntAct/BioGRID/HPRD) [PMID 16169070]; AIFM1 (BioGRID) [PMID 30940648]; AKAP8L (BioGRID) [PMID 30940648]; ALAS2 (BIND) [PMID 15383276].
BRD7 interacts with ALDH1B1 (BioGRID) [PMID 30940648]; ALDH3A2 (BioGRID) [PMID 30940648]; ALPL (BIND) [PMID 15383276]; ALYREF (BioGRID) [PMID 30940648]; ANAPC7 (BioGRID) [PMID 30940648]; ANP32E (BioGRID) [PMID 30940648, 33961781]; AP1B1 (BioGRID) [PMID 30940648]; AP2A1 (BioGRID) [PMID 30940648]; AP2A2 (BioGRID) [PMID 30940648]; AP2B1 (BioGRID) [PMID 30940648]; AP2M1 (BioGRID) [PMID 30940648]; AP3D1 (BioGRID) [PMID 30940648]; AR (BioGRID) [PMID 33640491]; ARHGEF39 (BioGRID) [PMID 30940648]; ARID1A (BioGRID) [PMID 24981860, 35831314]; ARID1B (BioGRID) [PMID 24981860]; ARID2 (DIP/BioGRID) [PMID 18809673, 20130577, 24657164, 24981860, 26344197, 30940648]; ASCC2 (BioGRID) [PMID 30940648]; ASCC3 (BioGRID) [PMID 30940648]; ASPH (BioGRID) [PMID 30940648]; ATAD3A (BioGRID) [PMID 30940648]; ATAD3B (BioGRID) [PMID 30940648]; ATP1A2 (BioGRID) [PMID 30940648]; ATP2A1 (BioGRID) [PMID 30940648]; ATP5F1A (BioGRID) [PMID 30940648].
BRD7 interacts with ATP5F1C (BioGRID) [PMID 30940648]; BARD1 (BIND/IntAct/BioGRID/HPRD) [PMID 15383276]; BCL7A (IntAct/BioGRID) [PMID 24981860, 28514442, 33961781]; BCL7C (IntAct/BioGRID) [PMID 18809673, 24981860, 28514442, 33961781]; BCLAF1 (BioGRID) [PMID 30940648]; BHLHE40 (IntAct/BioGRID/HPRD) [PMID 16169070]; BICRA (BioGRID) [PMID 24981860]; BMS1 (BioGRID) [PMID 30940648]; BRCA1 (BioGRID) [PMID 20215511]; BRD2 (BioGRID) [PMID 16786191, 31753913]; BRD3 (HPRD) [PMID 12600283]; BRD9 (BioGRID) [PMID 24981860]; BSG (BioGRID) [PMID 30940648]; BTBD2 (IntAct/BioGRID/HPRD) [PMID 16169070]; BTRC (BioGRID) [PMID 30940648]; BUB3 (BioGRID) [PMID 30940648]; C1QBP (BioGRID) [PMID 30940648, 32877691]; C1orf35 (BioGRID) [PMID 30940648]; CAD (BioGRID) [PMID 30940648]; CAPRIN1 (BioGRID) [PMID 30940648]; CBX7 (BioGRID) [PMID 30940648]; CCT8 (BioGRID) [PMID 30940648]; CDC5L (IntAct/BioGRID) [PMID 20467437, 30940648]; CDC73 (BioGRID) [PMID 30940648]; CDK11A (BioGRID) [PMID 30940648].
BRD7 interacts with CENPA (BioGRID) [PMID 34079125]; CEP126 (IntAct) [PMID 15383276]; CEP170 (BioGRID) [PMID 30940648]; CFDP1 (HPRD) [PMID 12489984]; CHD7 (IntAct/DIP/BioGRID) [PMID 20130577]; CHTF18 (BioGRID) [PMID 30940648]; CKAP4 (BioGRID) [PMID 30940648]; CKAP5 (BioGRID) [PMID 30940648]; CNP (BioGRID) [PMID 30940648]; COX15 (BioGRID) [PMID 30940648]; CPSF6 (BioGRID) [PMID 30940648]; CTC1 (BioGRID) [PMID 30940648]; CTPS1 (BioGRID) [PMID 30940648]; CUL1 (BioGRID) [PMID 30940648]; CWF19L1 (BioGRID) [PMID 30940648]; CXCR6 (BioGRID) [PMID 30940648]; CYP27C1 (BioGRID) [PMID 30940648]; DAP3 (BioGRID) [PMID 30940648]; DBT (BioGRID) [PMID 30940648]; DDX1 (BioGRID) [PMID 30940648]; DDX17 (BioGRID) [PMID 30940648]; DDX18 (BioGRID) [PMID 30940648]; DDX19B (BioGRID) [PMID 30940648]; DDX20 (BioGRID) [PMID 30940648]; DDX21 (BioGRID) [PMID 30940648].
BRD7 interacts with DDX24 (BioGRID) [PMID 30940648]; DDX3X (BioGRID) [PMID 30940648]; DDX41 (BioGRID) [PMID 30940648]; DDX46 (BioGRID) [PMID 30940648]; DDX47 (BioGRID) [PMID 30940648]; DDX49 (BioGRID) [PMID 30940648]; DDX5 (BioGRID) [PMID 30940648]; DDX50 (BioGRID) [PMID 30940648]; DDX52 (BioGRID) [PMID 30940648]; DDX54 (BioGRID) [PMID 30940648]; DDX55 (BioGRID) [PMID 30940648]; DDX56 (BioGRID) [PMID 30940648]; DDX6 (BioGRID) [PMID 30940648]; DHRS7B (BioGRID) [PMID 30940648]; DHX15 (BioGRID) [PMID 30940648]; DHX16 (BioGRID) [PMID 30940648]; DHX30 (BioGRID) [PMID 30940648]; DHX33 (BioGRID) [PMID 30940648]; DHX36 (BioGRID) [PMID 30940648]; DHX37 (BioGRID) [PMID 30940648]; DHX40 (BioGRID) [PMID 30940648]; DHX57 (BioGRID) [PMID 30940648]; DHX9 (BioGRID) [PMID 30940648]; DKC1 (BioGRID) [PMID 30940648]; DLST (IntAct/BioGRID) [PMID 29128334].
BRD7 interacts with DNA2 (BioGRID) [PMID 30940648]; DNAJA1 (BioGRID) [PMID 30940648]; DNAJA2 (BioGRID) [PMID 30940648]; DNAJA3 (BioGRID) [PMID 30940648]; DNAJB11 (BioGRID) [PMID 30940648]; DNAJC7 (BioGRID) [PMID 30940648]; DNAJC9 (BioGRID) [PMID 30940648]; DNMT1 (BioGRID) [PMID 30940648]; DPF1 (BioGRID) [PMID 24981860, 33961781]; DPF2 (BioGRID) [PMID 24981860]; DPF3 (IntAct/BioGRID) [PMID 24981860, 26186194, 28514442, 33961781]; DPM1 (BioGRID) [PMID 30940648]; DRG1 (BioGRID) [PMID 30940648]; DVL1 (HPRD) [PMID 12941796]; EBNA1BP2 (BioGRID) [PMID 30940648]; EEF1A1 (BioGRID) [PMID 30940648]; EEF1A2 (BioGRID) [PMID 30940648]; EEF1G (BioGRID) [PMID 30940648]; EEF2 (BioGRID) [PMID 30940648]; EFTUD2 (BioGRID) [PMID 30940648]; EIF2AK2 (BioGRID) [PMID 30940648]; EIF2S1 (BioGRID) [PMID 30940648]; EIF2S2 (BioGRID) [PMID 30940648]; EIF2S3 (BioGRID) [PMID 30940648]; EIF3A (BioGRID) [PMID 30940648].
BRD7 interacts with EIF4G1 (BioGRID) [PMID 30940648]; EIF5B (BioGRID) [PMID 30940648]; ELF1 (IntAct/BioGRID) [PMID 35140242]; ELF4 (IntAct/BioGRID) [PMID 35140242]; ELF5 (IntAct/BioGRID) [PMID 35140242]; ELK3 (IntAct/BioGRID) [PMID 35140242]; ENO1 (BioGRID) [PMID 30940648]; ENO2 (BioGRID) [PMID 30940648]; EP300 (IntAct/BioGRID) [PMID 20228809]; EPB41L5 (BioGRID) [PMID 30940648]; ERAL1 (BioGRID) [PMID 30940648]; ERI1 (BioGRID) [PMID 30940648]; ESR1 (IntAct/BioGRID) [PMID 31527615]; ESR2 (BioGRID) [PMID 29509190]; ESRP2 (BioGRID) [PMID 30940648]; ETS1 (IntAct/BioGRID) [PMID 35140242]; EWSR1 (BioGRID) [PMID 30940648]; EXOSC10 (BioGRID) [PMID 30940648]; EXOSC2 (BioGRID) [PMID 30940648]; EXOSC7 (BioGRID) [PMID 30940648]; EXOSC9 (BioGRID) [PMID 30940648]; EZH2 (BioGRID) [PMID 27634302]; FAM91A1 (BioGRID) [PMID 30940648]; FAM98A (BioGRID) [PMID 30940648]; FAM98B (BioGRID) [PMID 30940648].
BRD7 interacts with FAR1 (BioGRID) [PMID 30940648]; FARSA (BioGRID) [PMID 30940648]; FASTKD5 (BioGRID) [PMID 30940648]; FEN1 (BioGRID) [PMID 30940648]; FEV (IntAct/BioGRID) [PMID 35140242]; FGFBP1 (BioGRID) [PMID 33961781]; FMNL2 (BioGRID) [PMID 30940648]; FMR1 (BioGRID) [PMID 30940648]; FOS (IntAct/BioGRID) [PMID 35140242]; FOXI1 (IntAct/BioGRID) [PMID 35140242]; FOXO1 (BioGRID) [PMID 36964488]; FTH1 (IntAct/BioGRID/HPRD) [PMID 16169070]; FTSJ3 (BioGRID) [PMID 30940648]; FXR1 (BioGRID) [PMID 30940648]; FXR2 (BioGRID) [PMID 30940648]; G3BP1 (BioGRID) [PMID 30940648]; G3BP2 (BioGRID) [PMID 30940648]; GALK1 (BioGRID) [PMID 30940648]; GATA1 (IntAct/BioGRID) [PMID 35140242]; GATA2 (IntAct/BioGRID) [PMID 35140242]; GCAT (BioGRID) [PMID 30940648]; GCDH (BioGRID) [PMID 30940648]; GCM1 (IntAct/BioGRID) [PMID 35140242]; GGH (BioGRID) [PMID 30940648]; GGT7 (BioGRID) [PMID 30940648].
BRD7 interacts with GMPPA (BioGRID) [PMID 30940648]; GNL2 (BioGRID) [PMID 30940648]; GNL3 (BioGRID) [PMID 30940648]; GNL3L (BioGRID) [PMID 30940648]; GPATCH4 (BioGRID) [PMID 30940648]; GPATCH8 (BioGRID) [PMID 30940648]; GPRASP2 (BioGRID) [PMID 30940648]; GRSF1 (BioGRID) [PMID 30940648]; GRWD1 (BioGRID) [PMID 30940648]; GTF2E2 (BioGRID) [PMID 30940648]; GTF3C3 (BioGRID) [PMID 26344197, 30940648]; GTF3C5 (BioGRID) [PMID 26344197]; GTPBP1 (BioGRID) [PMID 30940648]; GTPBP4 (BioGRID) [PMID 30940648]; H1-0 (BioGRID) [PMID 35271311]; H1-10 (BioGRID) [PMID 30940648]; H1-2 (BioGRID) [PMID 30940648]; H2AC1 (IntAct) [PMID 12489984]; H2AC11 (HPRD) [PMID 12489984]; H2AC13 (HPRD) [PMID 12489984]; H2AC15 (HPRD) [PMID 12489984]; H2AC16 (HPRD) [PMID 12489984]; H2AC17 (HPRD) [PMID 12489984]; H2AZ1 (BioGRID) [PMID 33961781, 35271311]; H2BC1 (IntAct) [PMID 12489984].
BRD7 interacts with H2BC10 (BioGRID) [PMID 34079125]; H2BC21 (BioGRID/HPRD) [PMID 12489984, 35271311]; H2BC3 (BioGRID) [PMID 27248496]; H2BC4 (BioGRID) [PMID 34079125]; H2BC6 (BioGRID) [PMID 34079125]; H2BC7 (BioGRID) [PMID 34079125]; H2BC8 (BioGRID) [PMID 34079125]; H3-3A (BioGRID) [PMID 27626385, 36089195]; H3-3B (BioGRID) [PMID 27626385, 36089195]; H3-4 (HPRD) [PMID 12489984]; H3C1 (IntAct/BioGRID) [PMID 12489984, 26527279, 29568061, 36089195]; H3C10 (IntAct/BioGRID) [PMID 12489984, 26527279, 29568061, 36089195]; H3C11 (IntAct/BioGRID) [PMID 12489984, 26527279, 29568061, 36089195]; H3C12 (IntAct/BioGRID) [PMID 12489984, 26527279, 29568061, 36089195]; H3C13 (BioGRID) [PMID 16265664]; H3C14 (BioGRID) [PMID 16265664]; H3C15 (BioGRID) [PMID 16265664]; H3C2 (IntAct/BioGRID) [PMID 12489984, 26527279, 29568061, 36089195]; H3C3 (IntAct/BioGRID) [PMID 12489984, 26527279, 29568061, 36089195]; H3C4 (IntAct/BioGRID) [PMID 12489984, 26527279, 29568061, 36089195]; H3C6 (IntAct/BioGRID) [PMID 12489984, 26527279, 29568061, 36089195]; H3C7 (IntAct/BioGRID) [PMID 12489984, 26527279, 29568061, 36089195]; H3C8 (IntAct/BioGRID) [PMID 12489984, 26527279, 29568061, 36089195]; H4C1 (IntAct/BioGRID) [PMID 12489984, 27248496]; H4C11 (IntAct/BioGRID) [PMID 12489984, 27248496].
BRD7 interacts with H4C12 (IntAct/BioGRID) [PMID 12489984, 27248496]; H4C13 (IntAct/BioGRID) [PMID 12489984, 27248496]; H4C14 (IntAct/BioGRID) [PMID 12489984, 27248496]; H4C15 (IntAct/BioGRID) [PMID 12489984, 27248496]; H4C16 (IntAct/BioGRID) [PMID 12489984, 27248496]; H4C2 (IntAct/BioGRID) [PMID 12489984, 27248496]; H4C3 (IntAct/BioGRID) [PMID 12489984, 27248496]; H4C4 (IntAct/BioGRID) [PMID 12489984, 27248496]; H4C5 (IntAct/BioGRID) [PMID 12489984, 27248496]; H4C6 (IntAct/BioGRID) [PMID 12489984, 27248496]; H4C8 (IntAct/BioGRID) [PMID 12489984, 27248496]; H4C9 (IntAct/BioGRID) [PMID 12489984, 27248496]; HACD3 (BioGRID) [PMID 30940648]; HADHA (BioGRID) [PMID 30940648]; HAP1 (BioGRID/HPRD) [PMID 15383276]; HBS1L (BioGRID) [PMID 30940648]; HECA (BioGRID) [PMID 30940648]; HERC5 (BioGRID) [PMID 30940648]; HLTF (BioGRID) [PMID 30940648]; HMGA1 (BioGRID) [PMID 35271311]; HMGN5 (BioGRID) [PMID 35271311]; HNF1B (IntAct/BioGRID) [PMID 35140242]; HNF4A (IntAct/BioGRID) [PMID 35140242]; HNRNPA0 (BioGRID) [PMID 30940648]; HNRNPA1 (BioGRID) [PMID 30940648].
BRD7 interacts with HNRNPA2B1 (BioGRID) [PMID 30940648]; HNRNPA3 (BioGRID) [PMID 30940648]; HNRNPAB (BioGRID) [PMID 30940648]; HNRNPCL2 (BioGRID) [PMID 33961781]; HNRNPD (BioGRID) [PMID 30940648]; HNRNPDL (BioGRID) [PMID 30940648]; HNRNPF (BioGRID) [PMID 30940648]; HNRNPH1 (BioGRID) [PMID 30940648]; HNRNPK (BioGRID) [PMID 30940648]; HNRNPM (BioGRID) [PMID 30940648]; HNRNPR (BioGRID) [PMID 30940648]; HNRNPU (BioGRID) [PMID 30940648]; HNRNPUL1 (IntAct/BioGRID) [PMID 12489984]; HSP90AA1 (BioGRID) [PMID 30940648]; HSPA1A (BioGRID) [PMID 30940648]; HSPA1B (BioGRID) [PMID 30940648]; HSPA1L (BioGRID) [PMID 30940648]; HSPA5 (BioGRID) [PMID 30940648]; HSPA7 (BioGRID) [PMID 30940648]; HSPA8 (BioGRID) [PMID 30940648]; HSPA9 (BioGRID) [PMID 30940648]; HSPD1 (BioGRID) [PMID 30940648]; HUWE1 (BioGRID) [PMID 30940648]; IARS1 (BioGRID) [PMID 30940648]; IGF2BP1 (BioGRID) [PMID 30940648].
BRD7 interacts with IGF2BP2 (BioGRID) [PMID 30940648]; IGF2BP3 (BioGRID) [PMID 30940648]; IGHMBP2 (BioGRID) [PMID 30940648]; IKBIP (BioGRID) [PMID 30940648]; ILF2 (BioGRID) [PMID 30940648]; ILF3 (BioGRID) [PMID 30940648]; ILK (BioGRID) [PMID 30940648]; IQGAP1 (BioGRID) [PMID 30940648]; IQGAP3 (BioGRID) [PMID 30940648]; IRF1 (IntAct/BioGRID) [PMID 35140242]; IRF2 (BioGRID) [PMID 11025449]; IRF4 (IntAct/BioGRID) [PMID 35140242]; IRS4 (BioGRID) [PMID 30940648]; KAT7 (BioGRID) [PMID 30940648]; KEAP1 (BioGRID) [PMID 30940648]; KHDRBS1 (BioGRID) [PMID 30940648]; KIF2A (BioGRID) [PMID 30940648]; KIN (BioGRID) [PMID 30940648]; KLF15 (IntAct/BioGRID) [PMID 35140242]; KLF5 (IntAct/BioGRID) [PMID 35140242]; KLF6 (IntAct/BioGRID) [PMID 35140242]; KLF9 (IntAct/BioGRID) [PMID 35140242]; KPNA1 (BioGRID) [PMID 30940648, 33961781]; KPNA2 (BioGRID) [PMID 30940648, 33961781]; KPNB1 (BioGRID) [PMID 35271311].
BRD7 interacts with LAMA4 (IntAct/BioGRID/HPRD) [PMID 16169070]; LARP1B (BioGRID) [PMID 30940648]; LARP4B (BioGRID) [PMID 30940648]; LBR (BioGRID) [PMID 30940648]; LENG8 (BioGRID) [PMID 30940648]; LGMN (BioGRID) [PMID 30940648]; LHX1 (IntAct/BioGRID) [PMID 35140242]; LHX2 (IntAct/BioGRID) [PMID 35140242]; LHX3 (IntAct/BioGRID) [PMID 35140242]; LHX4 (IntAct/BioGRID) [PMID 35140242]; LHX6 (IntAct/BioGRID) [PMID 35140242]; LHX8 (IntAct/BioGRID) [PMID 35140242]; LIG3 (BioGRID) [PMID 30940648]; LIMA1 (BioGRID) [PMID 30940648]; LLGL1 (BioGRID) [PMID 30940648]; LMNA (BioGRID) [PMID 30419336]; LMO3 (BioGRID) [PMID 33961781]; LRIF1 (BIND/IntAct/BioGRID) [PMID 15383276]; LRPPRC (BioGRID) [PMID 30940648]; LRRC47 (BioGRID) [PMID 30940648]; LRRC59 (BioGRID) [PMID 30940648]; LTV1 (BioGRID) [PMID 30940648]; LUC7L (BioGRID) [PMID 30940648]; LUC7L2 (BioGRID) [PMID 30940648]; LUC7L3 (BioGRID) [PMID 30940648].
BRD7 interacts with MAEL (BioGRID) [PMID 33961781]; MAGEB2 (BioGRID) [PMID 30940648]; MAGED2 (BioGRID) [PMID 30940648]; MAP4 (BioGRID) [PMID 30940648]; MAP7D1 (BioGRID) [PMID 30940648]; MARK3 (BioGRID) [PMID 30940648]; MARS1 (BioGRID) [PMID 30940648]; MATR3 (BioGRID) [PMID 30940648]; MCM3 (BioGRID) [PMID 30940648]; MCM7 (BioGRID) [PMID 30940648]; METTL13 (BioGRID) [PMID 30940648]; MICU2 (BioGRID) [PMID 30940648]; MKI67 (IntAct/BioGRID) [PMID 26949251]; MOGS (BioGRID) [PMID 30940648]; MOV10 (BioGRID) [PMID 30940648]; MRPS27 (BioGRID) [PMID 30940648]; MRPS9 (BioGRID) [PMID 30940648]; MSH2 (BioGRID) [PMID 30940648]; MSI1 (BioGRID) [PMID 30940648]; MTDH (BioGRID) [PMID 30940648]; MTHFD1 (BioGRID) [PMID 30940648]; MX1 (BioGRID) [PMID 25447205]; MYBBP1A (BioGRID) [PMID 30940648]; MYC (IntAct/BioGRID) [PMID 35140242]; MYCN (BioGRID) [PMID 35013218].
BRD7 interacts with MYH9 (BioGRID) [PMID 30940648]; MYO9A (BioGRID) [PMID 30940648]; MYO9B (BioGRID) [PMID 30940648]; NACA (BioGRID) [PMID 30940648]; NAF1 (BioGRID) [PMID 30940648]; NAP1L1 (BioGRID) [PMID 30940648]; NAT10 (BioGRID) [PMID 30940648]; NCAPD3 (BioGRID) [PMID 30940648]; NCL (BioGRID) [PMID 30940648]; NEFL (BIND/IntAct/BioGRID/HPRD) [PMID 15383276]; NEMF (BioGRID) [PMID 30940648]; NFIX (IntAct/BioGRID) [PMID 35140242]; NHLH1 (IntAct/BioGRID) [PMID 35140242]; NIFK (BioGRID) [PMID 30940648]; NMT1 (BioGRID) [PMID 30940648]; NMT2 (BioGRID) [PMID 30940648]; NOC3L (BioGRID) [PMID 30940648]; NOC4L (BioGRID) [PMID 30940648]; NOLC1 (BioGRID) [PMID 33961781]; NOM1 (BioGRID) [PMID 30940648]; NONO (BioGRID) [PMID 30940648]; NOP2 (BioGRID) [PMID 30940648]; NOP56 (BioGRID) [PMID 30940648]; NOP58 (BioGRID) [PMID 30940648]; NPM1 (BioGRID) [PMID 30940648].
BRD7 interacts with NSUN2 (BioGRID) [PMID 30940648]; NSUN5 (BioGRID) [PMID 30940648]; NUBP2 (BioGRID) [PMID 30940648]; NUCKS1 (BioGRID) [PMID 35271311]; NUMA1 (BioGRID) [PMID 35271311]; NUP50 (IntAct/BioGRID) [PMID 26186194, 28514442, 33961781]; NXF1 (BioGRID) [PMID 30940648]; OAT (BioGRID) [PMID 30940648]; OR8B8 (BioGRID) [PMID 33961781]; PABPC1 (BioGRID) [PMID 30940648]; PAFAH1B3 (IntAct/BioGRID/HPRD) [PMID 16169070]; PARP1 (DIP/BioGRID) [PMID 20130577, 30940648]; PARP2 (BioGRID) [PMID 30940648]; PAX2 (IntAct/BioGRID) [PMID 35140242]; PAX6 (IntAct/BioGRID) [PMID 35140242]; PBRM1 (DIP/BioGRID) [PMID 20130577, 24981860, 26344197, 30355451, 30940648]; PC (BioGRID) [PMID 30940648]; PCBD1 (IntAct/BioGRID) [PMID 20211142]; PCBP2 (BioGRID) [PMID 30940648]; PCNA (BioGRID) [PMID 30940648]; PCNT (BioGRID) [PMID 30940648]; PDCD11 (BioGRID) [PMID 30940648]; PES1 (BioGRID) [PMID 30940648]; PFKP (BioGRID) [PMID 30940648]; PGAM5 (BioGRID) [PMID 30940648].
BRD7 interacts with PHF10 (IntAct/BioGRID) [PMID 24981860, 30940648, 35271311, 35831314]; PHF6 (BioGRID) [PMID 30940648]; PHF8 (BioGRID) [PMID 30940648]; PHGDH (BioGRID) [PMID 30940648]; PIK3R1 (BioGRID) [PMID 24657164, 30940648]; PIK3R2 (BioGRID) [PMID 30940648]; PKM (BioGRID) [PMID 30940648]; PKN2 (IntAct) [PMID 10526152]; PKN3 (BioGRID) [PMID 30940648]; PLEKHF2 (IntAct/BioGRID) [PMID 32296183]; POLR1C (BioGRID) [PMID 30940648]; POU2F1 (BioGRID) [PMID 20215511]; PPAN (BioGRID) [PMID 30940648]; PPARG (IntAct/BioGRID) [PMID 35140242]; PPP1CC (BioGRID) [PMID 30940648]; PRKAR1A (IntAct) [PMID 20195357]; PRKCI (BioGRID) [PMID 30940648]; PRKDC (BioGRID) [PMID 30940648]; PRMT5 (BioGRID) [PMID 35831314]; PRORP (BioGRID) [PMID 30940648]; PRP4K (BioGRID) [PMID 30940648]; PRPF19 (BioGRID) [PMID 30940648]; PRPF3 (BioGRID) [PMID 30940648]; PRPF40A (BioGRID) [PMID 30940648]; PRPF8 (BioGRID) [PMID 30940648].
BRD7 interacts with PRPH (BioGRID) [PMID 30940648]; PRPSAP1 (BioGRID) [PMID 30940648]; PRRC2A (BioGRID) [PMID 30940648]; PRRC2C (BioGRID) [PMID 30940648]; PSMC3 (BioGRID) [PMID 30940648]; PSMD11 (IntAct/BioGRID/HPRD) [PMID 16169070]; PSPC1 (BioGRID) [PMID 30940648]; PTBP1 (BioGRID) [PMID 30940648]; PTBP2 (BioGRID) [PMID 30940648]; PTBP3 (BioGRID) [PMID 30940648]; PTDSS1 (BioGRID) [PMID 30940648]; PTPN13 (HPRD) [PMID 10526152]; PUF60 (BioGRID) [PMID 30940648]; PURA (BioGRID) [PMID 30940648]; PUS1 (BioGRID) [PMID 30940648]; PWP1 (BioGRID) [PMID 30940648]; RACK1 (BioGRID) [PMID 30940648]; RAF1 (BioGRID) [PMID 36244648]; RAN (BioGRID) [PMID 35271311]; RARA (BioGRID) [PMID 30940648]; RBBP4 (BioGRID) [PMID 30940648]; RBFOX2 (IntAct/BioGRID) [PMID 20211142, 30940648]; RBM25 (BioGRID) [PMID 30940648]; RBM34 (BioGRID) [PMID 30940648]; RBM39 (BioGRID) [PMID 30940648].
BRD7 interacts with RBMX2 (BioGRID) [PMID 30940648]; RBMXL2 (BioGRID) [PMID 30940648]; RCC2 (BioGRID) [PMID 30940648]; RCN2 (BioGRID) [PMID 30940648]; RECQL4 (BioGRID) [PMID 30940648]; REEP5 (IntAct/BioGRID) [PMID 26496610]; REPIN1 (BioGRID) [PMID 30940648]; RFC1 (BioGRID) [PMID 30940648]; RFC2 (BioGRID) [PMID 30940648]; RFC3 (BioGRID) [PMID 30940648]; RFC4 (BioGRID) [PMID 30940648]; RGPD1 (BioGRID) [PMID 33961781]; RGPD2 (BioGRID) [PMID 33961781]; RNF146 (BioGRID) [PMID 30940648]; RPF2 (BioGRID) [PMID 30940648]; RPL10A (BioGRID) [PMID 30940648, 33961781]; RPL14 (BioGRID) [PMID 30940648]; RPL29P30 (BioGRID) [PMID 30940648]; RPL3 (BioGRID) [PMID 30940648, 33961781]; RPL36AP37 (BioGRID) [PMID 30940648]; RPL37 (BioGRID) [PMID 33961781]; RPL4 (BioGRID) [PMID 30940648]; RPL5 (BioGRID) [PMID 30940648]; RPL6 (BioGRID) [PMID 30940648]; RPL7 (BioGRID) [PMID 30940648].
BRD7 interacts with RPL7A (BioGRID) [PMID 30940648]; RPL7AP27 (BioGRID) [PMID 30940648]; RPL7L1 (BioGRID) [PMID 30940648]; RPL8 (BioGRID) [PMID 30940648]; RPLP0 (BioGRID) [PMID 30940648]; RPLP1 (IntAct/BioGRID/HPRD) [PMID 16169070]; RPN1 (BioGRID) [PMID 30940648]; RPN2 (BioGRID) [PMID 30940648]; RPP30 (BioGRID) [PMID 30940648]; RPS2 (BioGRID) [PMID 30940648]; RPS3 (BioGRID) [PMID 30940648]; RPS3A (BioGRID) [PMID 30940648]; RPS4X (BioGRID) [PMID 30940648]; RPS6 (BioGRID) [PMID 30940648]; RPS8 (BioGRID) [PMID 30940648]; RRBP1 (BioGRID) [PMID 30940648]; RRP12 (BioGRID) [PMID 30940648]; RRS1 (BioGRID) [PMID 30940648]; RSL1D1 (BioGRID) [PMID 30940648]; RTCB (BioGRID) [PMID 30940648]; RTRAF (BioGRID) [PMID 30940648]; SAMHD1 (BioGRID) [PMID 30940648]; SENP3 (BioGRID) [PMID 33961781]; SERBP1 (BioGRID) [PMID 30940648]; SERPINB9 (IntAct/BioGRID/HPRD) [PMID 16169070].
BRD7 interacts with SF1 (BioGRID) [PMID 30940648]; SF3B1 (BioGRID) [PMID 30940648]; SF3B4 (BioGRID) [PMID 30940648]; SFXN4 (BioGRID) [PMID 30940648]; SGPL1 (BioGRID) [PMID 30940648]; SH2B2 (HPRD) [PMID 15383276]; SH3PXD2B (BioGRID) [PMID 30940648]; SIRT6 (BioGRID) [PMID 34244565]; SLC16A1 (BioGRID) [PMID 30940648]; SLC25A1 (BioGRID) [PMID 30940648]; SLC25A10 (BioGRID) [PMID 30940648]; SLC25A11 (BioGRID) [PMID 30940648]; SLC25A12 (BioGRID) [PMID 30940648]; SLC25A13 (BioGRID) [PMID 30940648]; SLC25A3 (BioGRID) [PMID 30940648]; SLC25A4 (BioGRID) [PMID 30940648]; SLC25A5 (BioGRID) [PMID 30940648]; SLC25A6 (BioGRID) [PMID 30940648]; SLC27A4 (BioGRID) [PMID 30940648]; SLIT2 (BioGRID) [PMID 30940648]; SMARCA2 (BioGRID) [PMID 24981860, 31753913, 35831314]; SMARCA4 (DIP/BioGRID) [PMID 18809673, 20130577, 24981860, 30940648, 31043422, 35271311 and 1 more]; SMARCB1 (IntAct/BioGRID) [PMID 24981860, 30108113, 30940648, 31759698, 33961781, 34591612]; SMARCC1 (DIP/BioGRID) [PMID 18809673, 20130577, 24981860, 30940648, 35271311, 35831314]; SMARCC2 (IntAct/DIP/BioGRID) [PMID 20130577, 20305087, 24981860, 28514442, 30940648, 33961781 and 2 more].
BRD7 interacts with SMARCD1 (IntAct/DIP/BioGRID) [PMID 20130577, 20305087, 24981860, 26186194, 28514442, 33961781 and 1 more]; SMARCD2 (BioGRID) [PMID 24981860, 35271311]; SMARCD3 (DIP/BioGRID) [PMID 20130577, 24981860, 30940648]; SMARCE1 (IntAct/DIP/BioGRID) [PMID 18809673, 20130577, 20305087, 24981860, 26186194, 28514442 and 4 more]; SMC1A (BioGRID) [PMID 30940648]; SMC2 (BioGRID) [PMID 30940648]; SMC3 (BioGRID) [PMID 30940648]; SMC4 (BioGRID) [PMID 30940648]; SMN1 (BioGRID) [PMID 30940648]; SMN2 (BioGRID) [PMID 30940648]; SNRNP200 (BioGRID) [PMID 30940648]; SNW1 (BioGRID) [PMID 30940648]; SOX10 (IntAct/BioGRID) [PMID 35140242]; SOX17 (IntAct/BioGRID) [PMID 35140242]; SOX2 (IntAct/BioGRID) [PMID 35140242]; SOX7 (IntAct) [PMID 35016035]; SOX9 (IntAct/BioGRID) [PMID 35140242]; SP7 (IntAct/BioGRID) [PMID 35140242]; SRPRA (BioGRID) [PMID 30940648]; SRRM1 (BioGRID) [PMID 30940648]; SRRM2 (BioGRID) [PMID 30940648]; SRSF1 (BioGRID) [PMID 30940648]; SRSF2 (BioGRID) [PMID 30940648]; SRSF4 (BioGRID) [PMID 30940648]; SRSF5 (BioGRID) [PMID 30940648].
BRD7 interacts with SRSF6 (BioGRID) [PMID 30940648]; SS18 (BioGRID) [PMID 24981860]; SS18L1 (BioGRID) [PMID 24981860]; SSB (BioGRID) [PMID 30940648]; SSR1 (BioGRID) [PMID 30940648]; SSRP1 (BioGRID) [PMID 30940648, 35271311]; SSX2 (BioGRID) [PMID 24981860]; SSX2B (BioGRID) [PMID 24981860]; STAU1 (BioGRID) [PMID 30940648]; STK11IP (BioGRID) [PMID 24981860]; STN1 (BioGRID) [PMID 30940648]; STRBP (BioGRID) [PMID 30940648]; STT3A (BioGRID) [PMID 30940648]; SUPT16H (BioGRID) [PMID 30940648]; SUZ12 (BioGRID) [PMID 27634302]; SYK (BioGRID) [PMID 30940648]; SYNCRIP (BioGRID) [PMID 30940648]; TBK1 (BioGRID) [PMID 37506885]; TBL2 (BioGRID) [PMID 30940648]; TCP1 (BioGRID) [PMID 30940648]; TEAD1 (IntAct/BioGRID) [PMID 35140242]; TEFM (BioGRID) [PMID 30940648]; TERF2 (BioGRID) [PMID 30940648]; TFAP4 (BioGRID) [PMID 19505873]; THOC2 (BioGRID) [PMID 30940648].
BRD7 interacts with THRAP3 (BioGRID) [PMID 30940648]; TIMM50 (BioGRID) [PMID 30940648]; TIPARP (BioGRID) [PMID 35439318]; TJP1 (BioGRID) [PMID 30940648]; TLX1 (IntAct/BioGRID) [PMID 35140242]; TLX3 (IntAct/BioGRID) [PMID 35140242]; TMPO (BioGRID) [PMID 30940648]; TNIP2 (BioGRID) [PMID 27609421, 30940648]; TOP1 (BioGRID) [PMID 30940648, 35271311]; TP53 (IntAct/DIP/BioGRID) [PMID 20228809, 20660729, 30940648]; TRAP1 (BioGRID) [PMID 30940648]; TRIM24 (BioGRID) [PMID 19909775]; TRIM25 (BioGRID) [PMID 30940648]; TRIM28 (BioGRID) [PMID 30940648]; TRIP13 (BioGRID) [PMID 30940648]; TRMT1L (BioGRID) [PMID 30940648]; TRMT6 (BioGRID) [PMID 30940648]; TRMT61A (BioGRID) [PMID 30940648]; TSR1 (BioGRID) [PMID 30940648]; TTF2 (BioGRID) [PMID 30940648]; TTLL4 (BioGRID) [PMID 30940648]; TUBA1A (BioGRID) [PMID 30940648]; TUBA1C (BioGRID) [PMID 30940648]; TUBA4A (BioGRID) [PMID 30940648]; TUBA4B (BioGRID) [PMID 30940648].
BRD7 interacts with TUBB (BioGRID) [PMID 30940648]; TUBB1 (BioGRID) [PMID 30940648]; TUBB2A (BioGRID) [PMID 30940648]; TUBB4B (BioGRID) [PMID 30940648]; TUBB6 (BioGRID) [PMID 30940648]; TUFM (BioGRID) [PMID 30940648]; TYK2 (BioGRID) [PMID 30940648]; U2AF1 (BioGRID) [PMID 30940648]; U2AF2 (BioGRID) [PMID 30940648]; U2SURP (BioGRID) [PMID 30940648]; UBC (BioGRID) [PMID 30940648]; UBE2I (IntAct) [PMID 19549727]; UBE2O (BioGRID) [PMID 36273042]; UBE3C (BioGRID) [PMID 30940648]; UBR1 (BioGRID) [PMID 30940648]; UBTF (BioGRID) [PMID 30940648]; UPF2 (BioGRID) [PMID 30940648]; UPF3B (BioGRID) [PMID 30940648]; USP10 (BioGRID) [PMID 30940648]; USP11 (BioGRID) [PMID 30940648]; USP24 (BioGRID) [PMID 33257797]; USP39 (BioGRID) [PMID 30940648]; USP7 (BioGRID) [PMID 30940648]; UTP18 (BioGRID) [PMID 30940648]; UTP4 (BioGRID) [PMID 30940648].
BRD7 interacts with VIM (BioGRID) [PMID 30940648]; VPS53 (BioGRID) [PMID 30940648]; WDR12 (BioGRID) [PMID 30940648]; WDR6 (BioGRID) [PMID 30940648]; WDR76 (BioGRID) [PMID 27248496]; WDR77 (BioGRID) [PMID 35831314]; XRCC5 (BioGRID) [PMID 30940648]; XRCC6 (BioGRID) [PMID 30940648]; XRN2 (BioGRID) [PMID 30940648]; YBX1 (BioGRID) [PMID 30940648]; YBX3 (BioGRID) [PMID 30940648]; YME1L1 (BioGRID) [PMID 30940648]; YTHDC2 (BioGRID) [PMID 30940648]; YTHDF2 (BioGRID) [PMID 30940648]; YY1 (IntAct/BioGRID) [PMID 35140242]; ZC3H15 (BioGRID) [PMID 30940648]; ZC3H4 (BioGRID) [PMID 30940648]; ZC3HAV1 (BioGRID) [PMID 30940648]; ZCCHC10 (BioGRID) [PMID 30940648, 33961781]; ZFC3H1 (BioGRID) [PMID 30940648]; ZNF207 (BioGRID) [PMID 30940648]; ZNF330 (BioGRID) [PMID 34079125]; ZRANB1 (BioGRID) [PMID 35944360]; ZRANB2 (BioGRID) [PMID 30940648].
BRD7 is in a complex with ACTB (IntAct) [PMID 9843504, 9845365, 10884406, 11073988, 11790558, 12620226 and 4 more]; ACTL6A (IntAct/CORUM) [PMID 9843504, 9845365, 10884406, 11073988, 11790558, 12620226 and 5 more]; ACTL6B (IntAct) [PMID 9843504, 9845365, 10884406, 11073988, 11790558, 12620226 and 4 more]; ARID1A (CORUM) [PMID 21447565]; ARID2 (IntAct) [PMID 9843504, 9845365, 10884406, 11073988, 11790558, 12620226 and 4 more]; EZH2 (CORUM) [PMID 21447565]; PAG1 (CORUM) [PMID 21447565]; PBRM1 (IntAct) [PMID 9843504, 9845365, 10884406, 11073988, 11790558, 12620226 and 4 more]; PHF10 (IntAct/CORUM) [PMID 9843504, 9845365, 10884406, 11073988, 11790558, 12620226 and 5 more]; PRMT5 (CORUM) [PMID 21447565]; PRMT7 (CORUM) [PMID 21447565]; SMARCA2 (CORUM) [PMID 21447565]; SMARCA4 (IntAct/CORUM) [PMID 9843504, 9845365, 10884406, 11073988, 11790558, 12620226 and 5 more]; SMARCB1 (IntAct) [PMID 9843504, 9845365, 10884406, 11073988, 11790558, 12620226 and 4 more]; SMARCC1 (IntAct/CORUM) [PMID 9843504, 9845365, 10884406, 11073988, 11790558, 12620226 and 5 more]; SMARCC2 (IntAct/CORUM) [PMID 9843504, 9845365, 10884406, 11073988, 11790558, 12620226 and 5 more]; SMARCD1 (IntAct/CORUM) [PMID 9843504, 9845365, 10884406, 11073988, 11790558, 12620226 and 5 more]; SMARCD2 (IntAct) [PMID 9843504, 9845365, 10884406, 11073988, 11790558, 12620226 and 4 more]; SMARCE1 (IntAct/CORUM) [PMID 9843504, 9845365, 10884406, 11073988, 11790558, 12620226 and 5 more]; SUZ12 (CORUM) [PMID 21447565]; WDR77 (CORUM) [PMID 21447565].